# Megakaryocyte, Peripheral blood, Acute B Lymphoblastic Leukemia

Organism: Homo sapiens
Source: CellMarker 2.0
Tissue: Peripheral blood
Condition: Acute B Lymphoblastic Leukemia

Marker genes (1):
- ITGA2B (integrin subunit alpha 2b): reported as CD41; experiment (PMID 30643249)

Cell Ontology: CL:0000556
Papers: PAX5-driven subtypes of B-progenitor acute lymphoblastic leukemia. Nature genetics 2019 (PMID 30643249)
